Phenotype: normal histone H3-K56 acetylation during vegetative growth
Species: Schizosaccharomyces pombe
Database: PomBase single-locus phenotype annotations
Description: A cellular process phenotype observed in the vegetative growth phase of the life cycle in which acetylation of lysine at position 56 of histone H3 is normal (i.e. indistinguishable from wild type).
Identifier: FYPO:0008160
Parent terms: is a normal histone acetylation during vegetative growth
Child terms with annotated genes: normal histone H3-K56 acetylation during mitotic G2/M phase (2)

Genes whose perturbation gives this phenotype (2):
- SPOM_SPAC1071.09C (putative DNAJC9 family protein): djc9delta (deletion, Western blot assay) PMID:39878217
- hst4 (histone deacetylase, Sirtuin family, NAD-dependent Hst4): hst4delta (deletion, Chromatin immunoprecipitation experiment) PMID:18344406

Further genes annotated to more specific terms (2):
- set2 (histone lysine H3-K36 methyltransferase Set2)
- alp13 (Clr6 histone deacetylase complex, chromodomain subunit Alp13/Eaf3)
